GO term: microvillus membrane
Species: Xenopus laevis
Database: Gene Ontology annotations
Description: The portion of the plasma membrane surrounding a microvillus.
Identifier: GO:0031528
Parent terms: is a cell projection membrane; part of microvillus
Aspect: cellular component
Evidence codes: IEA electronic annotation

Genes annotated directly: located in, IEA (4):
slc7a11.L, slc7a11.S, prom2.L, prom1.L
